# regulation of response to oxidative stress

Organism: Homo sapiens
Source: Gene Ontology annotations
Aspect: biological process
Evidence codes: IEA electronic annotation; IMP mutant phenotype

Any process that modulates the frequency, rate or extent of response to oxidative stress.

Genes annotated directly (3):
- PRNP (prion protein (Kanno blood group)): involved in, IEA
- STOX1 (storkhead box 1): involved in, IMP (occurs in placenta labyrinth; occurs in placenta junctional zone; occurs in trophoblast cell) PMID:24738702
- MACROH2A1 (macroH2A.1 histone): involved in, IMP PMID:23022728; IEA

Further genes annotated to more specific terms (29):
ABCD1 ADCYAP1R1 AIFM2 ALOX5 ATOX1 ATP7A BMP7 CD36 DHFR FADS2 FBLN5 GCH1 GGT7 KEAP1 MAPKAP1 MCTP1 MIR132 MT-RNR2 NFE2L2 PINK1 PNPLA8 PRKN RBX1 SELENON SESN1
SESN2 SESN3 SLC25A14 USP25

Identifier: GO:1902882
Parent terms: is a regulation of response to stress
Regulates: regulates response to oxidative stress
Child terms with annotated genes: regulation of cellular response to oxidative stress (19); regulation of response to reactive oxygen species (11); negative regulation of response to oxidative stress (8); positive regulation of response to oxidative stress (3)
